GID4
Homo sapiens, miEAA, NPInter mature

microRNAs (7):
- hsa-miR-1271-5p
- hsa-miR-182-3p
- hsa-miR-454-3p
- hsa-miR-503-3p
- hsa-miR-760
- hsa-miR-9-5p
- hsa-miR-96-3p
